Organism: Homo sapiens
Source: Enrichr library Jensen TISSUES (part 3 of 4)
Set type: genes or proteins expressed in a tissue or cell type
Resource: http://tissues.jensenlab.org/

Genes, continued:
MAU2, CTNND2, UBAP2, SS18L2, TCFL5, GLDN, SLC25A4, SIKE1, PFKP, FURIN, CCNYL1, MEGF11, IRS1, SLC8A1, PDSS2, SAR1A, AREG, RBMS1, CRBN, KXD1, NRROS, CAD, SLC5A9, AFF4, TMEM106B,
PPP1R3B, GLS2, HELZ, MRAP, PCCA, ACAD11, PSMD8, KIF21A, SLC25A20, RAF1, UBE2NL, THAP3, RBM10, ISCU, GADD45G, KRI1, FGFR3, SMIM20, RELA, DPM3, MAP1LC3A, RTL6, BLM, EN1, OGA,
NFXL1, DHX35, WIPI1, FXYD3, FOXO1, SH2D3A, BCORL1, CTBS, RET, IL24, ZNF507, ENTREP1, KIF6, CDC42BPG, CHMP1A, C6orf120, ANO10, EZR, ARPIN, TMCO6, HEXD, COX20, MCMDC2, KCNH3, INHBA,
ARHGAP33, FCER1A, THAP12, F2R, RAMAC, EIF4G2, TYW3, PNPLA4, MNS1, PARP1, RAB35, ETFB, AHCYL1, EIF3K, LTA4H, LRSAM1, RGS19, GSTA1, PRR33, ASAP2, PLCXD3, GLI2, PROCA1, PMFBP1, TRAF6,
ZNF689, ABI3BP, ALKBH7, IL36RN, TOB1, PPIP5K1, MSR1, USP43, CA11, NEXN, COL9A3, LRRC4C, S100A7P3, MAP3K1, GFM2, MSH2, PRKAR1A, HNRNPF, TANK, RASGRP2, LYPD1, FAM151B, NFE2L1, SLC6A8, SMYD4,
RCAN1, PRKD3, ROCK2, HUNK, PYROXD1, GRB2, LOC100996643, GUCY1A1, EDA, KCNJ15, LAMA1, RAPGEF5, NQO1, PRMT3, MMP14, MOGAT2, ODC1, LDLRAP1, YK019, DNTTIP1, BTF3L4, PEX7, PHYKPL, MAF1, CMTM2,
SHTN1, SLC9D1, GPX3, MMACHC, ATP6V0D1, HOXC10, PDK3, MAP2, MT-ND3, YWHAZ, NAALADL2, ACAP2, AIMP2, AGRP, RPS7, KBTBD6, BCLAF3, ZNF503, ITPR2, BUB3, TRNAU1AP, NGEF, ERMP1, NUTM1, RIT1,
NUP43, CYSRT1, OR2M4, MSH4, UNC5D, SLC11A2, EYA4, ZNF544, FBP1, PSMC3, MKNK2, GSTZ1, GRK2, GFPT2, TMEM131L, KHNYN, ALG5, PRPF18, OR4M2, WDR46, SFXN4, C9orf153, MC5R, ANKRD7, THOC6,
CCDC47, NHS, TRABD, MUCL3, TMEM263, ARGLU1, CCNE1, IL1RAPL1, ZNF608, SHKBP1, SERBP1, SENP8, RERG, OXTR, USP53, SP2, SMARCC2, LASP1, LRRIQ3, DCAF17, TSPYL4, KIAA2013, ESR2, CCDC83, PIK3IP1,
PRRC2C, LRRC10, CCDC185, SREBF1, IRAK2, UBE2F, PUM3, NSA2, SCAI, HINT3, APP, C6orf89, KAT6B, SLIT3, MICALL1, KANSL3, C1D, WDR76, ESPN, GOLGA3, CCDC154, ATP1B4, CST3, SMARCE1, SF3B1,
PDZD9, DHX32, RPL10, TMED10, ZNF470, PTRH2, CHD1L, RNF10, AURKAIP1, MYH11, RALGAPA2, ZNF677, AIRIM, EBNA1BP2, RPS6KA3, ORC6, SNAP29, SNCG, MEF2D, CLDN4, CCT3, C20orf96, SIRT7, ZDHHC3, TTC1,
TBC1D20, GJA4, FARSA, MDM4, FGD6, SSX2IP, MZT2A, MAS1, RNF40, TAB1, CERS6, RGS5, ATP5PO, PPP2R2C, GEMIN2, SMARCB1, RAD9A, ITGB8, ILF3, PLEKHA2, COG4, CES2, CHAC1, ZKSCAN1, DENND3,
EIF5, MLF1, TIGD1, RAVER2, PURB, PLXNA2, ORC1, AKR7A2, HNRNPUL1, RASSF5, B3GNT1, CBS, ZIC1, GTF2E1, ISM1, FRY, CPN1, CSF3R, NQO2, PLBD2, TM9SF2, PACS1, IRS4, TBX4, AGBL3,
BTG3, PPT1, TXNDC8, YAF2, RNPS1, CILP, SLC26A8, RBM28, LINGO3, WDR75, MYC, AMPH, GALNTL5, LAMTOR5, CLCN6, HTR1D, UFM1, SIN3A, CIMAP3, LCMT1, CD2BP2, SCAND1, GPR15, H2BC15, ERI3,
USP21, PBXIP1, KRR1, RBBP7, DERL3, CCDC172, NEDD4, FADS1, TM2D3, SHPK, ZCCHC2, SSH3, TMPRSS4, TTC22, MTHFS, TBC1D4, ABCG2, ZNF527, TRAF3, CCDC127, LOC100288336, PIN1, AOPEP, AK5, ERCC2,
CYP7B1, GNG2, TPMT, Q9H3C3, BLMH, EME1, HOMER3, MEIOB, FAM167A-AS1, SYMPK, PHF10, SBK2, LRRC75A, ATP5PB, RPS24, GNS, EPS8L2, RIMBP2, LOC101060360, ATG9A, TMOD3, FAAP100, TNPO1, POM121C, UQCRC2,
PANK1, KCTD16, SLC37A2, MINAR1, ATL2, HMGCL, OAS1, NAA60, HK1, FMO2, CARS2, BOLA1, MYOM2, UBE2I, TAFA1, TST, OR10AD1, SLITRK6, DCUN1D5, HTR3B, ECH1, RNF17, TP53RK, CCDC112, TGIF2LY,
MAP2K4, BUD31, SLC25A25, FCRLA, EPHA6, ZNF275, PDE2A, HFE, MAPK1, RPAP1, HSF5, ATP6AP1L, TNFRSF13B, LETM1, BIRC2, PHLDA2, RTN3, GATA6, GALNT16, CCT6A, ACSM1, IFNA13, ZNF860, ARMC6, ALG10,
DHRS7B, ARRDC1-AS1, KPNA6, U2AF1, PGRMC1, SLC26A2, CSRP2, ATP2B2, C4BPB, MRPL57, IRF3, MCPH1, MS4A6A, RAB27A, CEP89, PDCD4, TMEM53, ACTR5, UBXN11, PRKAB2, P2RX2, ATG10, YES1, KCNS3, SPARC,
YPEL3, FOS, RSPO3, D6REZ9, DNA2, NDFIP1, ALDH1B1, LOC100288966, RPS23, WDR55, FAXC, AP1AR, ACSL6, TET2, JUNB, ARPC2, CCDC15, GNL3, VSIG1, OSCP1, SLC35E1, SWT1, SENP2, ALCAM, KPNA2,
FAAP24, FGFRL1, OSBP, MKRN3, VPS16, FTMT, AP1G2, KIF2B, SMO, SLITRK2, EFHD1, TBL1XR1, SMCO3, ZBTB46, IFFO2, PDS5B, LINC02693, HAUS5, USP6NL, WFDC5, KLF2, SCEL, NUP42, FLII, DDX56,
PUSL1, TELO2, EFNB2, PRR15L, AOX1, GCK, TKT, WTAP, TAFA2, MRM3, DZIP3, PKP1, MAMDC4, MAOA, RAD23B, SELP, CRACR2A, H2BC1, CPT2, CDKN3, PEX2, RETSAT, ATG4B, HIF1AN, PLA1A,
PRKACA, Q9P1D0, H0Y6Q5, HMGN1, CYREN, SUCLG1, P2RY6, DRC2, LMNB2, DCAF12L2, MMP3, PPP1R7, FCRL3, UBE2Z, PIN4, CNPPD1, ARMC8, PSMD6, GATB, JSRP1, UCMA, PRSS27, OR10Q1, SLC9B2, SRGN,
WDR4, RPL30, PHLDB3, TEKT4, POTEI, COPB1, MAPK11, RHPN2, LMBR1, KANK2, GLB1L3, HYAL1, PIH1D1, ETF1, SLK, ARL6IP5, MAK, CISD3, RASA1, USPL1, FOXS1, CTU2, UCP1, RBP5, BCHE,
COL22A1, MT-ND1, SPRY1, UBR4, HPN, SLC9A8, SERTAD4, FAM47B, RSF1, GNPAT, MCTP2, SERTAD2, AK8, UBR7, LCN8, CIMIP6, TXNDC15, DMXL1, SYTL4, NPAS4, PIGH, CFAP161, CATSPERQ, FUT8, KCNS2,
BRD7, SFTPC, SYTL1, CD274, SRSF6, GDF10, MIA2, PADI4, MTX2, VSIG10, SLA, ZYG11A, CHST15, NLGN4Y, MBTD1, ZNF394, CAMKK1, ENO4, STAT3, CELF4, CCP110, TNPO2, TLN1, RAB40C, CENPM,
INTS11, GPR88, CRYBA2, LATS2, PDZRN4, SWSAP1, ZNF74, SEPTIN6, IL18BP, BAIAP2, CFAP210, SNAPC5, NDUFV2, EMID1, PHIP, EDIL3, ULBP2, PLEKHG5, MECR, LZTS1, MRPL18, ADAM10, CCDC175, GSAP, GARIN1B,
GPR78, FDPS, SHISAL1, PLPP3, MBD3L4, NT5DC2, TRAM1, TMX3, SPRY4, B4DNW2, ZNF2, HLTF, ELP4, GID4, KCNC2, ZDBF2, PFN4, ZNF354B, CAPN6, GABRG3, SP9, ZNF276, MUC1, NOTCH3, FBXO33,
SGSH, DNTTIP2, GEMIN8, SMIM23, ZC3H12D, PISD, IQCB1, PSMD9, CLSTN1, ABL1, EXOC3-AS1, CLGN, TRAPPC2, PGAM4, SNX19, TYMSOS, OPTN, C2CD4B, ZNF521, TK1, POU4F3, TTC21A, TBC1D1, MPI, FLT3LG,
ELAVL1, RABAC1, TAC3, ZNF566, EIF2S2, TMED4, GOLM2, CCNY, FSTL3, CCDC148, ATXN2L, DEPP1, LOC101060440, PPP2R2D, PCDHGC4, MAF, VWA3A, STX8, ZNF500, LAGE3, DEFB113, SHC2, MRPS25, HPS4, NFYA,
CRMP1, USP48, PRSS55, CORO2B, PCBP1, SARNP, SCNN1A, DIABLO, B8ZZR3, DDX59, TFEC, UCHL5, ZNF614, WDR18, N4BP2L2, MOV10L1, PRSS48, PLCG2, DGLUCY, KCNJ13, HCFC2, MYCBP2, PDHB, UFL1, TCF15,
HIGD2A, MET, CHGB, OR8U3, HNRNPA3, POTEC, GDI1, PYURF, C15orf32, CDV3, SUSD2, COA7, PPP4R3A, TMEM141, GNAT2, VCPKMT, CFLAR, LRRC71, CLRN3, NUMA1, DNAAF10, LNPK, TMEM184C, NARS2, PPP1R42,
SNRNP40, TUBB1, ZFAND2A, SPR, ECSIT, ZNF184, RB1CC1, PDCD10, PHLDA1, SLC39A6, RSPO1, KRABD1, FAM21D, FGF13, SEC31A, FAP, CNTROB, IFT140, FAT1, UNG, CYLC1, ATP13A3, GPX1, ZNG1A, TCOF1,
SLC1A4, MUC4, NPVF, GPR17, DGAT1, ADGRA3, GSTM2, RAB21, CD226, CMPK1, HCST, DES, USP49, THBS2, INSM2, CDK5RAP2, CHODL, CCNH, TMEM109, SLC12A7, CDC73, ERO1A, SVIP, MIS18BP1, SLC39A8,
NAXD, CLDN3, FOXD4L3, HAUS4, BAHCC1, ERBB4, C9orf78, SLC35A2, MRPL17, SYF2, CRYBG2, SERPINA1, BDNF, CSNK2A1, LUC7L3, CSTPP1, STK17A, SPART, DLGAP2, GBE1, PTPRB, IMPA1, LOC100132247, DNAJC8, PRR27,
BOLA2, GUCA1B, ST6GALNAC4, MPDZ, MDGA1, SLC35F3, WDR36, ACVR2B, SLC1A1, A8MZ04, UTP14A, EHHADH, RDX, A8MUH5, WWOX, COL5A1, ICAM5, SGK2, B4GALT1, DYNC2I2, SYTL2, TBATA, DNM1L, AKR1C3, TRH,
IL20RA, FCF1, TEX264, SOCS2, EGR1, MAPKBP1, PCSK1, MAP3K21, NANOG, PTPN5, NOM1, TMEM160, MRPS11, JMY, BBLN, MRPL52, HNRNPA2B1, TMEM126B, PLEKHF1, RPP25L, BARHL2, C8orf44, VNN3P, DNAJC4, KCTD20,
TSPAN9, PCDHB2, INTU, VSTM2L, TFB1M, WIPI2, SNX12, SPAG17, GPX7, ZNF419, ACIN1, CDC25A, ZNF426, LRPAP1, CFAP221, SFXN1, MALT1, TMEM88, CASQ1, C6orf58, CHP1, STK32C, MYOF, SIMC1, RHOJ,
CNTF, LSG1, TBX15, PYGO2, CIAO2B, PDPR, ZFYVE19, ACOXL, ARHGAP15, NMD3, SLC1A2, CCDC60, PRLH, DHH, IL1RAP, TRPM2, VIT, GADD45GIP1, ITLN1, P2RY4, HPD, NUP155, CANX, ABCB8, RAB3A,
ARSK, SLC2A4, TATDN3, TSLIG3B, ENPP6, PEX13, PCSK7, PAICS, EXOC1, LRRC63, SLC9B1, CTPS2, DNASE1L3, SURF2, PKN2, ZNF436, SMPD4, SDR16C5, SWI5, PCBP3, LRP12, MCU, ZNF3, BTBD8, RALBP1,
ADIPOQ, S100A7A, NUCB1, TMEM37, C1orf21, AAGAB, ADH1B, TLCD1, CNKSR2, AGAP7P, TCHP, MOB3C, BICD1, USP7, PHOSPHO1, HDGF, PSAPL1, NUP62, FMO1, PRKCH, NDUFB8, NRAS, FHL3, SEC61A1, MSTO1,
IGDCC4, PIDD1, URB1, ZNF638, LSM7, DOP1A, SNX33, CYP26B1, KLHL32, TMTC4, OIT3, PTCHD4, YARS1, DMBX1, SEPTIN7, KLHDC1, HHIP, NME1, PXMP4, ACLY, RAD18, H2AC14, TXNDC17, DUOXA1, APBA3,
INO80E, NXN, CFAP418, TMEM132B, KLHDC10, SPATA31H1, CDK2, MPP7, FN3K, CNTNAP2, ZNF114, SPANXN4, MRE11, SSH2, LYSMD3, IFT54, ZNF557, TMEM63B, DRC5, HYPK, DOCK1, FGL2, MAT2B, MMP11, SRM,
GLIS3, HROB, GPAT3, VGF, CAPG, CST9, TNFRSF17, CLEC2B, CDKN2AIP, DARS2, NIM1K, DCPS, UTP18, AL354898, FAM228B, G2E3, DPP8, ATP6V1E1, DOK4, MAML1, RMND5B, CCAR2, KRTAP25-1, HSD17B3, MT-ND4,
SLTM, TMEM71, PSMA2, ST18, IFNA21, TSPO, EIF2S3, AS3MT, WNT7A, HASPIN, CUL5, P4HA2, ADAM12, PRCP, PNISR, JAK1, GTF2H3, MIR1-1HG, MAN1A2, RFFL, POGZ, MATK, RCC1, EIF4A3, CNOT9,
YWHAB, ARL5B, ITM2B, SLC23A1, CR1, ORC4, CUL3, ZNF610, TRAPPC12, BMPR2, MTX3, GPR50, HSPA14, CREBZF, PLPPR2, PCED1A, CLCN7, DAAM2, HBA1, B5MC12, UBR2, SURF1, DET1, DCXR, SEZ6,
RFX4, LACTB, MAP3K9, TXNRD1, NT5C2, CFAP77, KEL, PIPOX, ULK3, ENDOD1, COASY, CREB3L3, CCNG1, GPR39, ACOT2, FBXO8, GORAB, RPS5, CCDC42, PLTP, TAOK3, PREPL, SELENOK, CCSAP, PKN3,
LRP6, ELAVL4, SNX5, PLD1, CCDC88C, HDAC10, PODNL1, ZFAND6, CIMAP2, CTTNBP2, GALE, LAX1, PFKL, HACD2, ME3, MARCHF10, RAP1GAP2, LRRC55, WDR27, NOVA2, GABBR2, POFUT3, MROH2A, RBM42, MAP3K20,
CXCR1, BCAP29, WDR44, VGLL3, IGF2BP2-AS1, RNASEH2B, PLCE1, TASOR, OPA1, DAPK1, TOMM20, CNTRL, DNAJB14, TRIAP1, DCAF5, RNF144A, BYSL, SGMS1, TMEM9, METTL21A, ZWINT, ZNF695, ERMN, TUBE1, SKA3,
RSL1D1, HEPH, EOGT, OR2K2, TMEM156, GLT6D1, POLQ, TMEM231, YPEL2, RAB23, RPL12, PLAGL2, CCDC85A, ATL1, PHB1, EDRF1, KLHL35, DNAH17, TMPRSS3, LIPH, SURF6, GSK3A, USHBP1, TMC5, CEACAM6,
F5H898, GPD1, OPCML, STEAP1, C10orf120, TOMM5, CSF3, STK38, RPS16, IGSF5, FNDC7, DCAF12L1, SLC1A7, SASH1, COX10, ABHD18, ZC3HAV1, TIPRL, LAS1L, SIX6, SYP, USP32, SMC4, INCA1, LOC152586,
SEMA6B, GPRC5A, PLRG1, TIMM9, ADGRG4, SMARCA1, TAMALIN, SSBP1, KRTAP8-1, SANBR, CBLL1, PLCG1, IFIT1, ASAH1, PAPSS1, PARM1, YJU2, ZSCAN23, BCL9, TANGO6, BRDT, TCP1, COL4A1, NBPF14, AP5S1,
HAUS6, RBM6, LARP4, AP3B1, CHRM2, OPRD1, BTN2A1, SNX14, PRPF40A, CDX4, CYC1, SPRED1, KIF5A, Q9P1L5, PPP6C, TRPC4AP, SNX8, SRD5A3, VN1R2, TREM2, MUL1, PTAR1, NR1I3, UQCC1, CDC14A,
FAM114A2, LINC02875, USP30, PAFAH1B1, GLIPR2, DPM1, CMBL, ASB6, CFAP92, HESX1, EDN1, TNFRSF6B, NUDT7, CKAP5, HERC3, CAPNS1, ZNF423, VTI1B, NRG1, DAP3, PRKAB1, GOLGA5, CDC16, RNF216, SLC9A7,
SEC24C, STIP1, GLYR1, ZNF282, ATP9B, PEX19, COX8C, SHISA9, TNK1, BCLAF1, NIPSNAP3B, ASB8, RNF38, ASPDH, RNGTT, NICOL1, ADAM15, CSRNP3, CCDC25, MAPK7, TSLIG1, SLC36A1, FBXO6, SPATA17, SFSWAP,
SMDT1, OFD1, ZDHHC11, CRH, MRPS34, ABCC11, FAM216B, ALDH1A3, FBXO45, PRDX1, ERAP2, PHLDA3, MAFB, OGG1, LRP1, FOXD4, ADAMTS3, CNTNAP4, ZNF280C, OTUD6A, NDEL1, KIF1B, GRM5, TMEM230, KLHL31,
LARP4B, SLITRK4, ARHGAP42, AVEN, FCGR2A, INPP4A, CCDC150, MRPS16, POTEB, CAPN14, NUP133, TCL1B, SRRD, NKX6-3, CLVS1, SOCS5, ZEB1, TMEM119, IRF7, BAG4, RNF157, RRP9, FASTK, PSMB7, PLK2,
PDK2, UCHL3, GDF5, LARS2, GCNT2, SMYD3, XRN1, MCIDAS, RPLP1, IZUMO3, NPC1, DCAF11, PRODH, SLC7A6OS, GOLPH3, IL4R, TRAPPC5, CHRNA1, SPAG5, TRMT61B, DMXL2, DENND1B, PEBP4, RPL7A, NANOS3,
SNX10, HIVEP2, SLCO2A1, MMAA, DIS3L2, LRRC75B, P2RX5, NKD1, H2BC18, RPL19, CIAO3, FRAT1, HGSNAT, CDKN1C, MAP3K4, EPHX2, PAGE3, CCDC77, C16orf78, ARHGEF7, SUN2, PRKX, EIF2B5, E9PJI5, TBC1D3H,
RIPK2, DYRK1A, MFSD6L, PAN3, SEPTIN5, OR10S1, MFF, PTCHD3, CLINT1, SLC7A10, ZNF790, FBXW10, RNH1, CNTN2, ELL2, GABRP, GLCCI1, GUK1, RPP30, SLC25A12, SLC22A17, LEAP2, EAF2, ZNF573, GPRIN2,
PCGF3, MRPL42, WSB1, NPDC1, GRHPR, CRACR2B, MED10, CDCA2, NEDD1, CDKL3, HMGA1, TMPRSS11F, SMOX, FAM91A1, VSIG8, SOAT2, DLG3, FAM168A, ATF5, XIRP1, PPP1R12B, LHX6, PPRC1, ESYT2, POU6F1,
ORAI3, SLC30A9, IFNL2, ACOT7, PSEN1, DYNLT2B, PUS1, ZBTB2, DDX24, INSYN2B, ZFC3H1, CAPN7, MIR1915HG, ARMC1, SEC16B, VIM, FBXL13, ZFHX3, APMAP, CITED2, CDH20, HSPE1, BMP3, FAM221B, WSCD2,
CTH, SH3BP2, PIGX, ZNF268, ENAH, FANCL, OTOF, C7orf25, IL10RB, KEAP1, MAP4, MBNL1, LDLRAD4, ZNF665, PPP1R15B, CALCOCO2, LRRN1, TSPEAR, CYB5R3, RASAL1, CMC1, GNPDA1, SIRT4, TRMT2A, NEMP1,
NOG, FNDC1, MEF2B, NDUFB6, YIF1B, VCAM1, GALNT7, SLC28A3, BLTP3B, CD33, F7, FANCG, PPP1R3C, SPRTN, LEFTY1, IPO5, SLC34A1, MEGF9, SLC66A1LP, MCF2, HOPX, F2, BPIFB3, P3H2, MYLK4,
NADSYN1, ARG1, GPR158, ANKRD46, ZNF780A, UGCG, WDFY4, PADI2, GRN, BRD1, ATPAF2, SF3B2, NDUFA9, GGT5, XRCC4, ITGB4, LHX1, CRTC2, KIF1C, LSM11, DVL3, POLG, MPZL1, MAPK8IP3, LY9,
HARS2, CREBL2, FAM120C, RNF146, TBC1D26, ZBED8, HTRA4, CS, B4GALT3, LNPEP, SLFN11, TSPAN33, LIN54, SSR3, RFC5, IL33, SLC6A9, SLC22A24, GIPC1, KLHDC8B, TOMM40, TMA16, DMRTC2, PDZD2, TPRKB,
PELI3, RPS6KB2, FXYD5, AMBRA1, BEX1, PXK, OSGEP, KIF7, TBC1D22B, THOC3, KHDRBS2, RECQL, INA, OTP, LGSN, NETO2, PCDH11Y, PPP3CC, NRGN, PPP2R3A, GPKOW, TP53I11, DNAJB4, CEP164, PPP1R14A,
IGF2R, CXXC1, NECAB2, PSMB11, GREB1L, ATP6V0A1, CA12, FAM170A, GPR82, COMMD9, ZFP36L1, NDUFAF6, FCER2, OSBPL8, TRAFD1, ZNF572, SPOUT1, C21orf91, SLC15A1, LIME1, MBIP, VMP1, OXA1L, IL9R, RASGEF1B,
CNGA2, MRPL50, RAB10, HARS1, ZFX, AK9, STX17, COPB2, MTARC2, IFT74, ZNF451, GPATCH8, TAF1A, FNDC9, PRTG, AMPD1, ADA, SCN4B, SPRING1, MOB4, PHACTR1, PES1, LDHB, GLDC, MCHR1,
ZNF333, C3orf38, SLC6A15, ARL6, FAM174C, NKX2-2, TM9SF1, TPH1, MRPS33, PDE6D, TCEA2, ABLIM3, TNFSF13B, LINC01600, SH3PXD2A, FIGN, TSC2, KRT71, B3GNT6, SCRN1, ITCH, LYSMD2, SCN9A, EMP2, ANP32A,
AHR, BRWD1, GRSF1, ZNF821, SRSF9, CSF1R, SCO2, HSFX2, SP100, REEP6, LEUTX, GMDS, ZCCHC7, TYW1, GATA2, PGPEP1, CDH13, PDE7A, AOAH, ELMO1, SLC49A3, SPG21, FAM27C, PARP4, TTC24,
NUP88, ALDH3A2, LSM1, POLR3E, HBP1, IKBKG, CNNM4, PBX1, CARD14, TRAF2, ZNF211, BCL2L10, ADPRM, PKD2, SPCS1, GPD2, SARS2, BSX, NAA38, SLFN12L, GAA, SLC39A2, TCN1, PDK4, CCR2,
C9JYP6, OR8S1, CORO1B, LAMB2, RPS15A, DIRAS1, NPM2, PEX26, FAM194C, ST8SIA4, OR7C2, C9orf72, AAAS, RTRAF, CFAP90, CAMK2A, MTREX, ERICH2, USP22, EWSR1, CDC26, CCNT2, CKAP2L, RPA3, GNRH1,
CCDC146, IL6ST, TCEANC2, CFAP54, DLX2, SOD3, MRGPRE, RNF20, DEK, POLR3G, H2AC25, KIFAP3, TREML2, MGAT4A, CLIP2, DENR, AIMP1, TPK1, AASDH, ANKS1B, ZSCAN5A, C2CD2, VMA12, MRPL49, NCKAP1L,
PNPO, CDKN2A, KIF3A, ZNF606, ZNF217, RDH14, ARL13B, TSPAN12, UBE2M, AHCTF1, ITM2A, BORCS5, PIGP, LRCH1, CNPY2, PPIA, ZNF473, DYSF, TRIM45, SOCS1, NME8, CIMIP2C, ARL4C, CDC42, CAMSAP1,
ZNF668, HACD3, TTF2, ZDHHC8, HES2, SLC67A2, ARL13A, SLC22A15, IER3IP1, SMAGP, ACOX2, ATG101, UBA52, ARHGDIG, DCTD, FNDC11, ZNF474, CDC14B, LAMC1, CCDC182, MRGPRX2, STMN3, GSKIP, UBE2U, NANP,
POC1B, ITIH6, MEF2A, FCMR, MT1H, CILK1, RNASE1, CBX4, RNF113B, MCF2L2, COMTD1, CDC42EP2, CDH6, PTTG1IP, ENOX1, GSDMB, ZNF541, NAE1, PTGIS, SEH1L, MOB3B, CHRM1, TNNI1, RXRG, MED22,
RPL13A, FXN, RPGRIP1, STAT4, FUBP3, YI029, DLEU1, OVOL1, MXRA7, ZNHIT1, FRAS1, DCAF13, ZBTB41, ZNF701, H1-1, GUF1, NUP188, MSMP, PPP2CB, RECK, ASPA, THAP9, MMP16, WDR53, NUMBL,
BMAL1, CLHC1, FAM117A, SLC38A5, VANGL2, GTPBP3, ARHGAP6, PHF3, FICD, PWWP2A, EIPR1, ZNF80, MTFMT, JUP, EDEM3, FRMD8, NOXRED1, WDR12, PGS1, JUND, ZNF66, I3L2F9, UNC5C, GIMAP4, MYBBP1A,
MCL1, SNAI1, CYGB, VCP, RASL11B, WDR1, ZNF580, TMEM17, RPL36, THBS3, GLIS1, SLC25A3, MAP1LC3B, C9J9V8, CALHM4, CLTC, TIGD7, RBM43, ANGPT2, FHL2, PTEN, SLC39A13, SPNS1, CYBC1, LYVE1,
SMOC1, RTN4RL2, TBXAS1, WDR89, USH1C, SH3KBP1, BCL2L15, PITPNC1, EPHA2, ZFHX4, SPAG1, RBM27, GPR107, ELOVL1, SLC43A1, VEGFD, TMX2, DSN1, PRSS37, WFDC9, TMEM132C, DLL3, SYK, GTF2IRD1, MED19,
GPR4, USP31, DDX6, SUB1, UGT8, TGFA, FAM9A, TOM1L1, AUH, TTC27, PDZK1, STRBP, DHX40, SUGCT, ZNF875, PAPLN, MCFD2, GBGT1, RNF44, LCN12, WDR87, RAB5IF, PCDHB4, CPAMD8, CLDND1,
SETDB2, RBFA, RPL10L, TRRAP, FBXW9, CASP8, OMG, CLYBL, GPBP1L1, LANCL3, PPFIA2, KCNB1, STUB1, DCTN6, PGAP4, C12orf76, GPSM2, BTN3A2, SMG8, RTCA, TIAM2, ARHGAP45, PCNT, ZC3H11A, METTL13,
NXT2, WASHC5, ZSCAN5C, DCUN1D4, HAUS2, GP1BA, IGFALS, GOLGA2, CAAP1, ERCC4, CREBBP, MYO1H, CACNB1, STXBP6, RAB22A, WAPL, ZNF219, ZNF177, IGDCC3, FEM1C, RASSF9, NFKBIA, MARCHF4, LPCAT2, C11orf68,
ADCK5, LRRC57, SLC7A4, HNRNPAB, ACVR2A, CCKBR, ST13, TTC23, CELF2, CTSF, MRPL45, PSMC1, NIF3L1, LAMTOR2, IFT20, NT5C1A, BEND3, FUBP1, SGMS2, GTF3A, VCAN, MFRP, RGP1, KRT23, DNAJC6,
TERF2, NSD3, HMOX1, SMPD3, SLCO6A1, UROS, DDX43, DCAF1, ULK4, GARIN5A, LRP4, SCML2, EBAG9, GSN, PMPCA, GAS1, ART5, S100A1, TNFSF9, MRPL44, LBH, FAM219A, OSBPL7, ZNF382, DDIT4,
C19orf33, CDK17, KCNIP4, CALCR, SRC, RAB18, SPOPL, IFRD2, MAN1C1, ZNF592, SYNGR3, EXOC4, IRF4, TCP11L1, STEAP3, ZNF75D, DHX38, BROX, USP2, KCNQ4, TIMM44, VMA21, VLDLR, CCT8, SNW1,
ZSWIM7, HS6ST3, CYP2D6, LMX1A, CEP15, NOTCH1, PSMD14, GZMB, CYB5R1, PLK3, RABGGTA, ACTR6, MOSPD1, PSMA4, PSMC2, PLPPR4, DNAJC30, C16orf86, NEO1, DNAH1, KANSL1L, LRRC46, RPS14, NCALD, CCDC159,
MIOS, CEP295, CCL17, LINGO2, SLC5A12, SUGP1, TRIM60, CHPF2, ARL2BP, CXADR, SCFD1, GABRB2, MAOB, PRSS54, DNAH14, TUSC2, NGFR, TAPBPL, IQGAP1, ZNF454, CALM1, TDRD1, VIPR1, EFCAB12, C1orf94,
RGCC, SEC63, CMKLR2, ID3, CIB4, KCNE3, PHF12, MRO, MYB, ABCC2, PIMREG, IL20, MAPK8IP2, ARID1A, GABPA, RPS6KA2, ENOPH1, TSPAN7, SH2D5, GLT8D2, LDHAL6A, TDG, NKX1-1, ETAA1, VRTN,
IPO8, KCNH1, TXNDC16, GET1, PLEKHG1, PDIA6, ZNF48, MRPL40, AADAT, DAB2, DLGAP4, GSK3B, BLVRA, FOXC1, COX8A, GET4, SORL1, STAT5B, IGFBP3, AMDHD1, PKM, EXOSC5, ADAM9, FAAH, DFFA,
GTF2F2, ENTPD2, SLC29A1, ZC3H7A, FIBCD1, MAEL, LTBP4, GPR45, ZNF771, SGPL1, SRRT, MCM4, TMEM41A, TTN, STK4, AP3M2, CENPBD1P, GSDMD, RAB12, STK25, HDGFL3, PTMA, TUBB6, PMM1, IKBKE,
GFAP, PHF8, SLC39A1, MRPL27, HEBP2, HAND2, PER3, NUBP1, ATOSB, HIGD2B, CARS1, LRRC74A, B8ZZ63, H3-3A, SLC25A32, ATP10D, ENTPD4, NEFH, ERI2, LINC01561, C1QBP, TNFRSF10B, AGAP4, CCSER2, TMTC2,
TMEM181, HSPA9, ITGA11, NBN, DOCK5, SMAD9, ACP7, SYTL5, VPS26C, TIMD4, ACBD5, H1-8, CCNJ, PTPRJ, SUPT16H, PPP1R15A, SELENOT, TRIM23, PTK2, CACNG1, NPY5R, TEC, MLLT11, SLX4IP, CRISPLD2,
QRSL1, HECW1, EDF1, SHISA4, LOC100996378, KLRB1, EFNB1, CTBP2, CELSR2, KIAA1328, ID1, BAG1, WASL, NUDT8, XIAP, FAM177A1, NANOS1, LRFN2, TSHZ1, YAE1, FAM185A, ANO2, MBD5, JDP2, BTK,
TRAF3IP3, FGL1, XIRP2, COMMD1, SLC38A7, NCAPH, KLRG2, ABCA1, GIMAP1, TMEM255B, MICU1, SERPINB12, ORAI1, TCEA3, TRO, NAT1, NACC2, SBDS, TNK2, TLR4, EAPP, NGRN, TMEM39B, EPS8, ITGAD,
CA5B, LIAT1, DGKE, CD1A, TIAM1, PLEKHD1, LGR6, WRN, NUCB2, TSPAN31, DERL1, FTSJ1, SCAP, ITGBL1, WFIKKN1, ST3GAL3, MRFAP1, HDAC7, TRIM42, MS4A8, MPEG1, GSS, FBXL22, ANLN, RASGEF1C,
C1QTNF2, TMT1A, MOCS3, MRTFB, TFPI, TLN2, THYN1, PLAAT1, CD3G, ADNP, DCAF8L1, SEBOX, SSTR3, PCM1, NLRP1, MAST3, IHH, PSTPIP2, DLG1, RAD51AP2, GSTCD, MT-CO3, YIPF3, SYNE1, SLC20A1,
LRRC45, CLCN2, HTRA1, PTPDC1, LMBRD2, INO80D, HAO2, SCGB2B2, SPHKAP, OBI1, PPWD1, GHITM, TRERF1, ORC3, BCL2L12, CFAP57, IKBIP, TCEAL5, MAN2A1, SENP1, MOGAT1, YBX2, NFATC3, ZNF669, RBM8A,
RCBTB1, BACE1, PAF1, IGSF9, KCTD3, GRM1, SLC51A, CLOCK, GLRB, COX6C, PSMD3, ZNF235, ZNF232, PEX10, EPAS1, IFNA16, SVIL, H2AC7, VMA22, ZNF362, ERLEC1, AK1, COPS2, ZNF548, HS3ST1,
CATSPERZ, ALDH9A1, DHODH, ENO3, LRRN4CL, CACHD1, PPM1N, AIM2, MAVS, AGPS, HSD17B7, DHRS1, UBXN6, PRKAG2, GPR22, PABPN1L, STRC, ABHD8, TEX11, DNAH6, FAM162B, ERN2, CISH, WNK1, TMEM41B,
STXBP1, NRBF2, DDX10, GAL, EXOG, ADGRL3, MIMS2, MEPCE, PALS1, AMELX, CLK4, OCIAD2, P2RX6, PPHLN1, GLCE, PRICKLE3, LAPTM4A, TOGARAM2, MRPL16, SPNS3, GJA1, MOSPD2, ZP2, GRHL1, BTAF1,
FLNB, AKR1C1, TMPRSS12, DDC, SCN7A, MIGA1, TMEM68, CDYL, YIPF7, KLHL5, FIBP, ZNF83, PEX39, FNDC5, RBBP5, DCTN2, UGGT1, MAPRE2, SNF8, TTLL7, KDF1, NPHS1, NCF2, DTNA, WIPF3,
ZBED10P, RDM1, HPS1, SPSB3, KDM4A, UEVLD, UTS2B, SNRPG, ANKRD42, RRAS, ZBTB17, KIF2C, EIF4G1, CIROZ, FOXRED2, WIZ, DLEC1, ZNF587, BRCA1, SLC25A1, CCDC43, GOSR1, OR5V1, ZKSCAN8, OAZ1,
HERPUD2, ACSL4, ALKBH3, ARSB, TRIM47, TEKT1, FHIP1B, TMEM218, NBEA, REL, BORA, USP25, CREB3L2, MFAP2, GRIN2D, KATNB1, PWP2, CIITA, SMIM7, EXT1, TMEM64, PKD1L1, NCK1, MIEF1, GPR155,
WT1, SFRP1, ARMC10, POM121, OVCH1, CLDN18, STX5, ALPK2, CPB1, RSRC2, CDK5, IPPK, MORN4, SKAP1, NCBP1, SLC36A4, CDPF1, UFSP2, MTERF3, ARNT, MAPK3, SART3, CFAP251, CTTNBP2NL, MCM6,
RPS19BP1, ZNF428, DDX41, CENPP, PTPN12, COX6A1, SNX30, RNF220, IER5L, USP13, RC3H2, ADGRF2P, SLC22A11, CFDP1, BEND5, EEF1A2, LRRC3, PRDM5, RNF122, MATR3, ZNF620, NLRP13, NBR1, CNTN5, TPM4,
RBM47, ZNF90, SDE2, VPS28, CELF3, CRYAB, MYEF2, GPR84, NDUFAF1, RAET1E, UROC1, NDUFA3, TRAP1, TUBA4A, CGN, H1-4, TNFRSF14, AKNAD1, COQ5, NOP56, DKC1, PDZRN3, CD320, HOOK3, MKKS,
MTMR11, ESD, IL36R, PXDC1, GDA, ZSCAN5B, S100P, ACCS, C1orf226, BTBD10, MIX23, SELENOH, AGBL4, GRB14, TGFBR3, HLCS, TDRD15, TCEAL2, FKBP7, ZMAT2, P2RX1, BPIFC, KIF5B, PRR11, DSCR8,
DSCC1, MLXIP, ERH, RAB19, CDC37, COQ4, UBE2C, ART1, MOB1B, ABCG5, A2BGT6, MT-ATP8, INHA, BSPH1, I3L0F6, CAMSAP2, SNRNP70, THSD7A, TMOD1, ALKBH8, GABARAPL3, ALDH5A1, RPP14, SLC25A13, STK33,
AOC1, COX5B, UBA7, CCNL2, SCARB2, BRIX1, HUS1, LGALS9C, ME2, CDH9, ZNF550, TMEM132A, KIAA0319, MSI1, RIPPLY3, TENT5A, CASD1, AMACR, CCDC167, H2BC3, ATG4C, WDTC1, RTF2, GARRE1, HOXB9,
NEUROD4, MRPS7, USP35, EEF2, LOC100506302, LPXN, INAVA, SNX9, OR2Z1, DENND2C, ZNF540, GPR19, RASA3, BCAS4, TAF5, PLEKHA5, HIVEP3, UBASH3B, SLC35F6, SOS2, C6orf118, HELQ, TIMM29, ZBTB11, PRKG1,
TMED3, METRN, MBTPS1, ELF1, TSTD2, ZNF445, TENT4B, CX3CR1, ZMYM4, GRIA1, SPCS2, SCN2B, ISCA2, TRIM44, C17orf58, TUBA8, MAGEA11, CDK18, CFAP46, TMEM51, RBM34, PHEX, PJA2, POLH, ITGB2,
SMN2, RPL26L1, C9orf163, RETNLB, C2CD2L, TASP1, HAL, SLC12A4, SGCZ, ATF6, PLK5, MAPK9, IFT38, CCT8L2, EIF3F, OXCT1, DDX27, DBNDD2, PLP1, TXLNG, RPS21, SYT1, HAUS1, FLAD1, ECM2

Set: Hippocampus
